Organism: Mus musculus
Source: Alliance of Genome Resources curated wild-type expression
Aspect: anatomical structure

Genes expressed here (70):
- Acta2 (actin alpha 2, smooth muscle, aorta): (TS22, immunohistochemistry) PMID:23619295; (TS24, immunohistochemistry) PMID:24425002
- Atoh8 (atonal bHLH transcription factor 8): (TS20, knock-in reporter) PMID:25578518
- Atp1b1 (ATPase, Na+/K+ transporting, beta 1 polypeptide): (TS23, RNA in situ) PMID:21267068
- Atp2a2: (TS22, RNA in situ) PMID:10381888
- Bgn (biglycan): (TS27, immunohistochemistry) PMID:24272803
- Ca2 (carbonic anhydrase 2): (TS22, immunohistochemistry) PMID:9084825; (TS21, immunohistochemistry) PMID:9084825; 2 more
- Carmn (cardiac mesoderm enhancer-associated non-coding RNA): (TS19, knock-in reporter) PMID:34694145; (TS21, knock-in reporter) PMID:34694145
- Casp3 (caspase 3): (TS22, immunohistochemistry) PMID:32511952
- Ccn2 (cellular communication network factor 2): (TS23, RNA in situ) PMID:21267068
- Dcn (decorin): (TS27, immunohistochemistry) PMID:24272803
- Echs1 (enoyl Coenzyme A hydratase, short chain, 1, mitochondrial): (TS19, immunohistochemistry) PMID:38235330
- Ednra (endothelin receptor type A): (TS19, RNA in situ) PMID:25050930; (TS22, RNA in situ) PMID:25050930
- Fabp4 (fatty acid binding protein 4, adipocyte): (TS23, RNA in situ) PMID:21267068
- Fhod3 (formin homology 2 domain containing 3): (TS23, RNA in situ) PMID:21267068
- Fmod (fibromodulin): (TS27, immunohistochemistry) PMID:24272803
- Gata6 (GATA binding protein 6): (TS21, RNA in situ) PMID:8660897
- Gja5 (gap junction protein, alpha 5): (TS25, RNA in situ) PMID:10926765; (TS19, immunohistochemistry) PMID:38235330
- Gjc1 (gap junction protein, gamma 1): (TS27, immunohistochemistry) PMID:11922902; (TS28, immunohistochemistry) PMID:11922902
- Grk2 (G protein-coupled receptor kinase 2): (TS21, RNA in situ) PMID:11044616; (TS19, RNA in situ) PMID:11044616
- H2ax (H2A.X variant histone): (TS19, immunohistochemistry) PMID:35237793
- Hand1 (heart and neural crest derivatives expressed 1): (TS20, RNA in situ) PMID:10892744
- Hcn4 (hyperpolarization-activated, cyclic nucleotide-gated K+ 4): (TS19, immunohistochemistry) PMID:38235330
- Hey2 (hairy/enhancer-of-split related with YRPW motif 2): (TS20, immunohistochemistry) PMID:37042466; (TS19, immunohistochemistry) PMID:37042466
- Irx3 (Iroquois related homeobox 3): (TS21, RNA in situ) PMID:11520674
- Irx4 (Iroquois homeobox 4): (TS21, RNA in situ) PMID:11118473; (TS21, RNA in situ) PMID:11520674
- Irx5 (Iroquois homeobox 5): (TS22, immunohistochemistry) PMID:16239150; (TS28, immunohistochemistry) PMID:16239150
- Jag1 (jagged 1): (TS19, immunohistochemistry) PMID:23314057
- Kcnd2 (potassium voltage-gated channel, Shal-related family, member 2): (TS28, immunohistochemistry) PMID:16239150
- Lbh (limb-bud and heart): (TS20, RNA in situ) PMID:15958514
- Lum (lumican): (TS27, immunohistochemistry) PMID:24272803
- Lyve1 (lymphatic vessel endothelial hyaluronan receptor 1): (TS24, immunohistochemistry) PMID:18816838
- Mb (myoglobin): (TS23, RNA in situ) PMID:21267068
- Mib1 (MIB E3 ubiquitin protein ligase 1): (TS19, RNA in situ) PMID:23314057
- Mir1a-1 (microRNA 1a-1): (TS28, RNA in situ) PMID:21643937
- Mir1a-2 (microRNA 1a-2): (TS28, RNA in situ) PMID:21643937
- Mir1b (microRNA 1b): (TS28, RNA in situ) PMID:21643937
- Mtus2 (microtubule associated tumor suppressor candidate 2): (TS23, RNA in situ) PMID:21267068
- Myh6: (TS22, immunohistochemistry) PMID:10679931
- Myh7: (TS22, immunohistochemistry) PMID:10679931
- Myl2 (myosin, light polypeptide 2, regulatory, cardiac, slow): (TS21, immunohistochemistry) PMID:11830573; (TS20, RNA in situ) PMID:9892427; 2 more
- Myl7 (myosin, light polypeptide 7, regulatory): (TS21, immunohistochemistry) PMID:17441204; (TS22, RNA in situ) PMID:10679931
- Myzap (myocardial zonula adherens protein): (TS19, RNA in situ) PMID:20093627; (TS20, RNA in situ) PMID:20093627
- Nkx2-5 (NK2 homeobox 5): (TS19, immunohistochemistry) PMID:22826212
- Nos3 (nitric oxide synthase 3, endothelial cell): (TS24, immunohistochemistry) PMID:9973319
- Nppa (natriuretic peptide type A): (TS19, immunohistochemistry) PMID:38235330; (TS19, RNA in situ) PMID:10926765; 1 more
- Npr1 (natriuretic peptide receptor 1): (TS19, immunohistochemistry) PMID:38235330
- Ntn1 (netrin 1): (TS19, knock-in reporter) PMID:40578544; (TS19, RNA in situ) PMID:40578544; 6 more
- Pcgf1 (polycomb group ring finger 1): (TS21, RNA in situ) PMID:11287196
- Pdha1 (pyruvate dehydrogenase E1 alpha 1): (TS19, immunohistochemistry) PMID:38235330
- Pdha2 (pyruvate dehydrogenase E1 alpha 2): (TS19, immunohistochemistry) PMID:38235330
- Pdlim7 (PDZ and LIM domain 7): (TS21, immunohistochemistry) PMID:24278323
- Per1 (period circadian clock 1): (TS21, immunohistochemistry) PMID:35149920
- Plxna2 (plexin A2): (TS20, RNA in situ) PMID:11688557; (TS19, RNA in situ) PMID:11688557
- Postn (periostin, osteoblast specific factor): (TS22, RNA in situ) PMID:11335131
- Scn1b (sodium channel, voltage-gated, type I, beta): (TS21, immunohistochemistry) PMID:15721864; (TS20, immunohistochemistry) PMID:15721864
- Shroom3 (shroom family member 3): (TS19, knock-in reporter) PMID:32511952; (TS20, knock-in reporter) PMID:32511952; 1 more
- Slit2 (slit guidance ligand 2): (TS20, RNA in situ) PMID:20941780
- Spred2 (sprouty-related EVH1 domain containing 2): (TS19, knock-in reporter) PMID:20882678
- Srsf10 (serine and arginine-rich splicing factor 10): (TS23, RNA in situ) PMID:21267068
- Tbx18 (T-box18): (TS22, immunohistochemistry) PMID:19369973; (TS22, RNA in situ) PMID:19369973; 3 more
- Tbx20 (T-box 20): (TS22, RNA in situ) PMID:10940636
- Tbx3 (T-box 3): (TS22, immunohistochemistry) PMID:24623077
- Tbx5 (T-box 5): (TS19, RNA in situ) PMID:19084512
- Tgfb1i1 (transforming growth factor beta 1 induced transcript 1): (TS22, RNA in situ) PMID:11437454
- Tmod1 (tropomodulin 1): (TS28, immunohistochemistry) PMID:26487682
- Tnni3 (troponin I, cardiac 3): (TS19, RNA in situ) PMID:25050930; (TS22, RNA in situ) PMID:25050930
- Tnnt2 (troponin T2, cardiac): (TS19, immunohistochemistry) PMID:35237793; (TS22, immunohistochemistry) PMID:32511952
- Vcam1 (vascular cell adhesion molecule 1): (TS19, immunohistochemistry) PMID:7539357
- Vcan (versican): (TS21, RNA in situ) PMID:9734475; (TS19, RNA in situ) PMID:9734475; 2 more
- Wscd1 (WSC domain containing 1): (TS23, RNA in situ) PMID:21267068

Structure: left ventricle cardiac muscle
Identifier: EMAPA:17339
Parent terms: part of heart left ventricle; part of ventricle cardiac muscle
